TCS 21311
Homo sapiens, Probes & Drugs

Targets (7):
- GSK3B (glycogen synthase kinase 3 beta): biochemical pActivity 8.52
- JAK1 (Janus kinase 1): covalent; biochemical pActivity 6.46; cellular pActivity 5.99
- JAK2 (Janus kinase 2): covalent; biochemical pActivity 6.24; cellular pActivity 5.59
- JAK3 (Janus kinase 3): covalent; biochemical pActivity 7.06; cellular pActivity 6.13
- PRKCA (protein kinase C alpha): biochemical pActivity 7.89
- PRKCQ (protein kinase C theta): biochemical pActivity 7.17
- TYK2 (tyrosine kinase 2): covalent; biochemical pActivity 5.68; cellular pActivity 5.09
